Gene list: PMC6876298 F2
Species: Homo sapiens
Database: Enrichr library PFOCR Pathways 2023
Study: PMC6876298
Set type: genes read from a pathway figure of a published paper
Resource: https://pfocr.wikipathways.org/

Genes (17):
- FH (fumarate hydratase)
- CD46 (CD46 molecule)
- CR2 (complement C3d receptor 2)
- C4B (complement C4B (Chido/Rodgers blood group))
- C3 (complement C3)
- TCN1 (transcobalamin 1)
- C4A (complement C4A (Chido/Rodgers blood group))
- CD59B
- CS (citrate synthase)
- C5 (complement C5)
- C5AR1 (complement C5a receptor 1)
- C1S2
- C1S1
- CR1 (complement C3b/C4b receptor 1 (Knops blood group))
- FLNB (filamin B)
- CD59 (CD59 molecule (CD59 blood group))
- C1S (complement C1s)
